# NUP98

Organism: Homo sapiens
Source: Enrichr library BioPlex 2017
Set type: proteins that physically interact with the named protein or belong to its complex
Resource: http://bioplex.hms.harvard.edu/

Genes (10):
CD70, NUP43, NUP88, PNKD, RAE1, SEC13, SPAST, TIMCC, UXS1, VASN
